Organism: Homo sapiens
Source: Rat Genome Database disease ontology annotations
Evidence codes: IAGP association of genotype and phenotype

Genes annotated directly (1):
- PDGFB (platelet derived growth factor subunit B): IAGP from ClinVar PMID:25741868

Disease: Ageusia
Complete or severe loss of the subjective sense of taste, frequently accompanied by OLFACTION DISORDERS.
Identifier: DOID:9006039
Synonyms: Hypogeusia; Hypogeusias; Hysterical Ageusia; Hysterical Ageusias; Taste Blindness
Parent terms: is a Taste Disorders
